Disease: Thumb absent
Species: Homo sapiens
Database: DisGeNET, all sources
UMLS: C0241391
Class: Finding

Score 0.3 or more (2):
- RPS19 (ribosomal protein S19)
- FIG4 (FIG4 phosphoinositide 5-phosphatase)

Score 0.1 to 0.3 (19):
- ERCC4 (ERCC excision repair 4, endonuclease catalytic subunit)
- FANCA (FA complementation group A)
- FANCC (FA complementation group C)
- FANCD2 (FA complementation group D2)
- FANCE (FA complementation group E)
- FANCB (FA complementation group B)
- RAD51C (RAD51 paralog C)
- RPL26 (ribosomal protein L26)
- SON (SON DNA and RNA binding protein)
- TBX5 (T-box transcription factor 5)
- ZBTB16 (zinc finger and BTB domain containing 16)
- RECQL4 (RecQ like helicase 4)
- SF3B4 (splicing factor 3b subunit 4)
- RIPK4 (receptor interacting serine/threonine kinase 4)
- RFWD3 (ring finger and WD repeat domain 3)
- FANCI (FA complementation group I)
- VAC14 (VAC14 component of PIKFYVE complex)
- SALL4 (spalt like transcription factor 4)
- RSPO2 (R-spondin 2)
